5'-3' DNA/RNA helicase activity
Homo sapiens, Gene Ontology annotations

Unwinding of a DNA/RNA duplex in the 5' to 3' direction, driven by ATP hydrolysis.

Identifier: GO:0033678
Synonyms: 5' to 3' DNA/RNA helicase activity; ATP-dependent 5' to 3' DNA/RNA helicase activity; ATP-dependent 5'-3' DNA/RNA helicase activity
Parent terms: is a DNA/RNA helicase activity
Aspect: molecular function
Evidence codes: IDA direct assay; TAS traceable author statement

Genes annotated directly (3):
- PIF1 (PIF1 5'-to-3' DNA helicase): enables, IDA (part of negative regulation of telomere maintenance via telomerase) PMID:16522649; TAS
- SETX (senataxin): enables, IDA PMID:36864660
- UPF1 (UPF1 RNA helicase and ATPase): enables, IDA PMID:18066079; IDA PMID:21419344
